MP:0010851 decreased effector memory CD8-positive, alpha-beta T cell number
Mus musculus, Enrichr library MGI Mammalian Phenotype 2017

Set type: genes associated with a phenotype

Genes (16):
- Atp5pb (ATP synthase peripheral stalk-membrane subunit b)
- Bach2 (BTB and CNC homology, basic leucine zipper transcription factor 2)
- C2ORF70
- Ciao2a (cytosolic iron-sulfur assembly component 2A)
- Clpp (caseinolytic mitochondrial matrix peptidase proteolytic subunit)
- Cog6 (component of oligomeric golgi complex 6)
- Ctr9 (CTR9 homolog, Paf1/RNA polymerase II complex component)
- Dnmt3a (DNA methyltransferase 3A)
- Gmds (GDP-mannose 4, 6-dehydratase)
- Ikzf5 (IKAROS family zinc finger 5)
- Irf5 (interferon regulatory factor 5)
- Pard6a (par-6 family cell polarity regulator alpha)
- Rab17 (RAB17, member RAS oncogene family)
- Slitrk4 (SLIT and NTRK-like family, member 4)
- Tent5c (terminal nucleotidyltransferase 5C)
- Ube2g1 (ubiquitin-conjugating enzyme E2G 1)
